# pulmonary venoocclusive disease

Organism: Drosophila melanogaster
Source: Alliance of Genome Resources disease annotations
Evidence codes: IEA electronic annotation

A pulmonary hypertension that is characterized by pulmonary venous constriction or occlusion, resulting in pulmonary hypertension.

Associated genes (7):
- crc (cryptocephal): marker via orthology, IEA based on Atf4 (Rno)
- Ets65A (Ets at 65A): marker via orthology, IEA based on ERG (Hsa), Erg (Rno)
- Gcn2 (Gcn2): marker via orthology, IEA based on Eif2ak4 (Rno); IEA based on EIF2AK4 (Hsa)
- Ho (Heme oxygenase): marker via orthology, IEA based on HMOX1 (Hsa), Hmox1 (Rno)
- PEK (pancreatic eIF-2alpha kinase): marker via orthology, IEA based on Eif2ak3 (Rno)
- Task6 (TWIK-related acid-sensitive K[+] channel 6): implicated via orthology, IEA based on Kcnk3 (Rno)
- Task7 (TWIK-related acid-sensitive K[+] channel 7): implicated via orthology, IEA based on Kcnk3 (Rno)

Further genes annotated to more specific terms (1):
- wit (wishful thinking)

Identifier: DOID:5453
Synonyms: pulmonary veno-occlusive disease; pulmonary veno-occlusive diseases; pulmonary venoocclusive diseases; PVOD
Parent terms: is a pulmonary hypertension
Child terms with annotated genes: pulmonary venoocclusive disease 1 (1); pulmonary venoocclusive disease 2 (1)
